# Vitelliform Macular Dystrophy 2

Organism: Homo sapiens
Source: Rat Genome Database disease ontology annotations
Evidence codes: IAGP association of genotype and phenotype

Genes annotated directly (4):
- BEST1 (bestrophin 1): IAGP from ClinVar; IAGP from OMIM; IAGP from ClinVar PMID:10331951; 17 more
- IMPG1 (interphotoreceptor matrix proteoglycan 1): IAGP from ClinVar PMID:25741868
- IMPG2 (interphotoreceptor matrix proteoglycan 2): IAGP from ClinVar PMID:25741868
- PRPH2 (peripherin 2): IAGP from ClinVar PMID:11139241; IAGP from ClinVar PMID:16916875

Identifier: DOID:9002891
Synonyms: Best's disease; Best disease; Best macular dystrophy; Best vitelliform macular dystrophy; Best Vitelliform Macular Dystrophy, Multifocal; BMD
Parent terms: is a vitelliform macular dystrophy
